Organism: Homo sapiens
Source: Enrichr library Rare Diseases GeneRIF Gene Lists
Set type: genes associated with a disease
Resource: https://www.ncbi.nlm.nih.gov/gene/about-generif

Genes (13):
AMOT, SIRT6, TAX1BP1, CBL, MAVS, TNF, ATM, EZH2, WWOX, NEDD4L, ITCH, CBLB, PCBP2

Set: ITCH E3 ubiquitin ligase deficiency
